Organism: Homo sapiens
Source: TFLink, small- and large-scale evidence (part 3 of 3)

Targets, continued:
RAD51AP1, RAD51B, RAD51C, RAD52, RAD54B, RAD54L, RAD9A, RADIL, RAE1, RAET1E, RAET1G, RAET1L, RAF1, RAG1, RAI1, RAI14, RALA, RALB, RALBP1, RALGAPA1, RALGAPA2, RALGAPB, RALGDS, RALGPS1, RALGPS2,
RALY, RAMP3, RAN, RANBP17, RANBP2, RANBP3, RANBP6, RANBP9, RANGRF, RAP1A, RAP1B, RAP1GAP, RAP1GDS1, RAP2A, RAP2B, RAP2C, RAPGEF1, RAPGEF2, RAPGEF3, RAPGEF6, RAPGEFL1, RAPH1, RARA, RARB, RARG,
RARRES1, RARS1, RARS2, RASA1, RASA2, RASA3, RASA4, RASAL1, RASAL2, RASEF, RASGEF1B, RASGEF1C, RASGRF1, RASGRP2, RASIP1, RASL11A, RASL11B, RASSF1, RASSF4, RASSF7, RASSF8, RAVER1, RAVER2, RB1, RBBP4,
RBBP5, RBBP6, RBBP7, RBBP8, RBBP8NL, RBBP9, RBCK1, RBFA, RBFOX2, RBIS, RBKS, RBL1, RBL2, RBM10, RBM12, RBM12B, RBM14, RBM15, RBM15B, RBM17, RBM18, RBM19, RBM20, RBM22, RBM23,
RBM25, RBM27, RBM28, RBM3, RBM33, RBM39, RBM4, RBM41, RBM42, RBM45, RBM47, RBM48, RBM4B, RBM6, RBM8A, RBMS1, RBMXL1, RBP5, RBPJ, RBSN, RBX1, RC3H1, RC3H2, RCAN1, RCAN3,
RCBTB1, RCC1, RCC2, RCCD1, RCE1, RCHY1, RCL1, RCN2, RCOR1, RCOR3, RCSD1, RCVRN, RDH10, RDH11, RDH13, RDX, RECQL, RECQL4, RECQL5, REEP1, REEP4, REEP5, REEP6, RELA, RELCH,
RELL1, RELL2, RELN, RELT, REPIN1, REPS1, REPS2, RER1, RERE, RESF1, RET, RETREG1, RETSAT, REV1, REV3L, REXO4, REXO5, RFC1, RFC2, RFC4, RFC5, RFESD, RFFL, RFK, RFLNA,
RFT1, RFTN1, RFWD3, RFX1, RFX2, RFX3, RFX7, RFXANK, RFXAP, RGCC, RGL1, RGL2, RGL3, RGMA, RGMB, RGP1, RGPD2, RGPD8, RGR, RGS10, RGS12, RGS14, RGS16, RGS17, RGS19,
RGS2, RGS20, RGS3, RGS5, RGS6, RGS7BP, RGS9, RGS9BP, RHAG, RHBDD3, RHBDF1, RHBDF2, RHCE, RHCG, RHD, RHEB, RHEBL1, RHOB, RHOBTB1, RHOBTB2, RHOBTB3, RHOC, RHOD, RHOF, RHOG,
RHOH, RHOT1, RHOT2, RHOU, RHPN1, RHPN2, RIBC1, RIC1, RIC8A, RIC8B, RIDA, RIF1, RIIAD1, RILP, RILPL1, RILPL2, RIMBP2, RIMBP3, RIMKLA, RIMKLB, RIMOC1, RIMS1, RIMS2, RIN1, RIN2,
RING1, RINL, RIOK3, RIOX1, RIOX2, RIPK1, RIPK2, RIPK4, RIPOR3, RIT1, RITA1, RLIG1, RMC1, RMDN1, RMDN2, RMDN3, RMI1, RMND1, RMND5A, RMND5B, RNASE11, RNASE4, RNASE7, RNASEH2A, RNASEH2B,
RNASEH2C, RNASEL, RND2, RNF103, RNF11, RNF113A, RNF114, RNF115, RNF121, RNF126, RNF128, RNF13, RNF130, RNF138, RNF139, RNF14, RNF141, RNF144A, RNF144B, RNF145, RNF146, RNF149, RNF150, RNF151, RNF157,
RNF166, RNF167, RNF168, RNF170, RNF183, RNF187, RNF19A, RNF19B, RNF207, RNF208, RNF213, RNF214, RNF216, RNF217, RNF220, RNF222, RNF223, RNF224, RNF225, RNF227, RNF34, RNF38, RNF39, RNF4, RNF40,
RNF43, RNF5, RNF6, RNF7, RNF8, RNFT1, RNFT2, RNGTT, RNH1, RNLS, RNMT, RNPEP, RNPEPL1, RNPS1, RO60, ROBO1, ROBO3, ROCK1, ROGDI, ROMO1, ROPN1B, ROPN1L, ROR1, ROR2, RORA,
RP2, RP9, RPA1, RPA2, RPAP1, RPAP2, RPAP3, RPE, RPF1, RPF2, RPGR, RPGRIP1, RPGRIP1L, RPH3AL, RPIA, RPL10A, RPL12, RPL13, RPL14, RPL15, RPL17, RPL17-C18orf32, RPL18, RPL18A, RPL22,
RPL22L1, RPL24, RPL26, RPL26L1, RPL27, RPL27A, RPL29, RPL3, RPL32, RPL35, RPL35A, RPL36, RPL36AL, RPL37, RPL38, RPL39, RPL39L, RPL41, RPL5, RPL6, RPL7, RPL7A, RPL7L1, RPL8, RPLP2,
RPN1, RPN2, RPP14, RPP25L, RPP40, RPRD1A, RPRD1B, RPRD2, RPRM, RPS12, RPS13, RPS14, RPS15, RPS15A, RPS16, RPS17, RPS18, RPS19, RPS19BP1, RPS20, RPS21, RPS24, RPS25, RPS26, RPS27,
RPS27A, RPS27L, RPS29, RPS3, RPS3A, RPS5, RPS6, RPS6KA1, RPS6KA4, RPS6KA5, RPS6KB1, RPS6KB2, RPS6KC1, RPS6KL1, RPS7, RPS8, RPS9, RPSA, RPTOR, RPUSD2, RRAD, RRAGA, RRAGB, RRAGC, RRAS,
RRAS2, RRBP1, RREB1, RRM1, RRM2, RRM2B, RRP1, RRP12, RRP15, RRP1B, RRP9, RRS1, RSAD1, RSBN1, RSBN1L, RSF1, RSL1D1, RSL24D1, RSPH1, RSPH14, RSPH4A, RSPH6A, RSPRY1, RSRC1, RSRC2,
RSU1, RTBDN, RTCB, RTEL1, RTEL1-TNFRSF6B, RTF2, RTKN, RTKN2, RTL10, RTL5, RTL8A, RTL8B, RTL8C, RTN1, RTN2, RTN3, RTN4, RTN4R, RTN4RL1, RTRAF, RTTN, RUBCN, RUFY1, RUFY3, RUNDC1,
RUNDC3A, RUNX1, RUNX1T1, RUNX2, RUSC1, RUSC2, RUSF1, RUVBL1, RUVBL2, RWDD1, RWDD2A, RWDD3, RWDD4, RXFP3, RXRA, RYBP, RYK, RYR1, S100A10, S100A11, S100A13, S100A14, S100A16, S100A2, S100A5,
S100A8, S100P, S100PBP, S100Z, SAAL1, SAC3D1, SACK1A, SACK1B, SACK1E, SACK1H, SACM1L, SAE1, SAFB, SAFB2, SALL4, SAMD10, SAMD11, SAMD15, SAMD3, SAMD4A, SAMD4B, SAMD5, SAMM50, SAMTOR, SANBR,
SAP130, SAP30, SAP30BP, SAP30L, SAPCD2, SAR1A, SAR1B, SARAF, SARM1, SARNP, SARS1, SART1, SASH1, SASH3, SASS6, SAT1, SAT2, SATB2, SATL1, SAV1, SAXO1, SAXO2, SAXO4, SAXO5, SAYSD1,
SBDS, SBF1, SBF2, SBK1, SBNO1, SC5D, SCAF1, SCAF11, SCAF4, SCAF8, SCAI, SCAMP1, SCAMP2, SCAMP3, SCAMP4, SCAMP5, SCAND1, SCAND3, SCAP, SCAPER, SCARB2, SCCPDH, SCD, SCD5, SCFD1,
SCG3, SCG5, SCGB1A1, SCGB1C1, SCGB1D2, SCGB2B2, SCIN, SCLT1, SCLY, SCMH1, SCML2, SCN1A, SCN1B, SCN4A, SCN4B, SCN5A, SCN7A, SCN8A, SCN9A, SCNM1, SCNN1A, SCNN1G, SCO1, SCO2, SCOC,
SCP2, SCRIB, SCRN2, SCRT1, SCRT2, SCUBE2, SCYL1, SCYL2, SDAD1, SDC1, SDC2, SDCBP, SDCCAG8, SDE2, SDF2L1, SDF4, SDHAF1, SDHAF2, SDHAF3, SDHB, SDHD, SDK1, SDK2, SDR16C5, SDR39U1,
SDR42E1, SDR9C7, SDSL, SEC11A, SEC13, SEC14L1, SEC14L2, SEC14L5, SEC16A, SEC16B, SEC22A, SEC22B, SEC22C, SEC24A, SEC24B, SEC24C, SEC31A, SEC61A1, SEC61B, SEC61G, SEC62, SEC63, SECISBP2, SECISBP2L, SEH1L,
SELENBP1, SELENOF, SELENOH, SELENOK, SELENOM, SELENOP, SELENOS, SELENOW, SELL, SELPLG, SEM1, SEMA3B, SEMA3C, SEMA3D, SEMA3E, SEMA3F, SEMA3G, SEMA4B, SEMA4D, SEMA5B, SEMA6A, SEMA7A, SENP1, SENP3, SENP3-EIF4A1,
SENP5, SENP6, SENP7, SEPHS1, SEPHS2, SEPSECS, SEPTIN1, SEPTIN10, SEPTIN11, SEPTIN12, SEPTIN2, SEPTIN4, SEPTIN5, SEPTIN7, SEPTIN8, SEPTIN9, SERAC1, SERBP1, SERF2, SERGEF, SERINC1, SERINC3, SERINC4, SERINC5, SERP1,
SERPINA1, SERPINA12, SERPINA3, SERPINB1, SERPINB6, SERPINI1, SERTAD1, SERTAD2, SERTAD3, SESN1, SESN2, SESN3, SESTD1, SET, SETBP1, SETD1B, SETD2, SETD3, SETD5, SETD6, SETD9, SETDB1, SETDB2, SETX, SEZ6L2,
SF1, SF3A1, SF3A2, SF3A3, SF3B2, SF3B3, SF3B5, SF3B6, SFMBT1, SFR1, SFRP5, SFSWAP, SFT2D2, SFT2D3, SFXN2, SFXN3, SFXN4, SGCA, SGCE, SGF29, SGIP1, SGK3, SGMS1, SGMS2, SGO1,
SGPL1, SGPP1, SGSH, SGSM1, SGSM2, SGSM3, SGTA, SGTB, SH2B1, SH2B2, SH2B3, SH2D3C, SH2D5, SH2D6, SH2D7, SH3BGR, SH3BP1, SH3BP5, SH3BP5L, SH3D19, SH3GL1, SH3GL3, SH3GLB1, SH3GLB2, SH3KBP1,
SH3RF1, SH3TC2, SH3YL1, SHANK2, SHARPIN, SHB, SHBG, SHC3, SHCBP1L, SHF, SHISA5, SHISA9, SHLD2, SHLD3, SHMT1, SHMT2, SHOC2, SHOX2, SHPK, SHPRH, SHROOM1, SIAH1, SIAH2, SIDT2, SIGLECL1,
SIK2, SIK3, SIKE1, SIL1, SIM2, SIN3A, SIPA1L1, SIRAL1, SIRAL2, SIRT1, SIRT2, SIRT4, SIRT5, SIRT6, SIVA1, SIX2, SIX3, SIX4, SIX5, SKA1, SKA2, SKA3, SKAP2, SKI, SKIC2,
SKIC3, SKIC8, SKIL, SKP1, SKP2, SLAIN2, SLBP, SLC10A3, SLC11A2, SLC12A2, SLC12A5, SLC12A6, SLC12A8, SLC12A9, SLC13A2, SLC15A4, SLC16A1, SLC16A10, SLC16A13, SLC16A2, SLC16A3, SLC16A5, SLC16A6, SLC16A7, SLC17A3,
SLC17A6, SLC17A7, SLC18B1, SLC19A1, SLC19A2, SLC19A3, SLC19A4P, SLC1A4, SLC1A5, SLC20A1, SLC20A2, SLC22A11, SLC22A14, SLC22A17, SLC22A4, SLC22A5, SLC22A7, SLC23A2, SLC24A1, SLC24A3, SLC25A1, SLC25A10, SLC25A11, SLC25A13, SLC25A15,
SLC25A16, SLC25A19, SLC25A20, SLC25A22, SLC25A24, SLC25A25, SLC25A27, SLC25A28, SLC25A29, SLC25A3, SLC25A30, SLC25A32, SLC25A35, SLC25A36, SLC25A37, SLC25A39, SLC25A4, SLC25A40, SLC25A42, SLC25A44, SLC25A45, SLC25A5, SLC25A51, SLC25A53, SLC25A6,
SLC26A2, SLC26A5, SLC26A6, SLC26A8, SLC26A9, SLC27A1, SLC27A2, SLC27A4, SLC27A5, SLC29A2, SLC2A1, SLC2A10, SLC2A11, SLC2A13, SLC2A3, SLC2A4, SLC2A4RG, SLC2A6, SLC2A8, SLC30A1, SLC30A4, SLC30A6, SLC30A7, SLC30A9, SLC31A1,
SLC31A2, SLC33A1, SLC33A2, SLC35A1, SLC35A2, SLC35A3, SLC35A4, SLC35A5, SLC35B1, SLC35B3, SLC35B4, SLC35D2, SLC35D4, SLC35E1, SLC35E2A, SLC35E2B, SLC35E3, SLC35E4, SLC35F2, SLC35F3, SLC35F5, SLC35F6, SLC35G1, SLC35G6, SLC36A1,
SLC37A3, SLC38A1, SLC38A10, SLC38A12, SLC38A2, SLC38A5, SLC38A6, SLC39A1, SLC39A11, SLC39A13, SLC39A3, SLC39A6, SLC39A7, SLC39A8, SLC39A9, SLC3A2, SLC41A1, SLC41A2, SLC43A2, SLC44A1, SLC44A2, SLC45A2, SLC45A3, SLC45A4, SLC46A3,
SLC47A2, SLC48A1, SLC49A4, SLC4A1AP, SLC4A2, SLC4A7, SLC4A8, SLC4A9, SLC50A1, SLC51B, SLC5A11, SLC5A3, SLC60A1, SLC60A2, SLC61A1, SLC66A1, SLC66A3, SLC67A1, SLC6A14, SLC6A19, SLC6A4, SLC6A6, SLC6A9, SLC71A3P, SLC7A1,
SLC7A11, SLC7A6, SLC7A6OS, SLC7A7, SLC7A8, SLC8A2, SLC8A3, SLC9A1, SLC9A2, SLC9A5, SLC9A6, SLC9A7, SLC9A8, SLC9B1, SLC9B2, SLC9D1, SLCO2B1, SLCO3A1, SLCO4A1, SLCO5A1, SLF1, SLIRP, SLIT1, SLIT2, SLITRK6,
SLK, SLPI, SLTM, SLU7, SLURP1, SLURP2, SLX4, SLX4IP, SLX9, SMAD1, SMAD2, SMAD4, SMAD5, SMAD6, SMAD7, SMAGP, SMAP1, SMAP2, SMARCA2, SMARCA4, SMARCA5, SMARCC1, SMARCC2, SMARCD1, SMARCD2,
SMARCD3, SMC3, SMC4, SMC5, SMCHD1, SMCO4, SMCR8, SMDT1, SMG5, SMG6, SMG7, SMG8, SMG9, SMIM10, SMIM10L1, SMIM10L2A, SMIM10L2B, SMIM12, SMIM13, SMIM14, SMIM15, SMIM19, SMIM20, SMIM26, SMIM29,
SMIM30, SMIM35, SMIM7, SMIM8, SMKR1, SMNDC1, SMO, SMPD1, SMPD2, SMPD3, SMPD4, SMPDL3A, SMS, SMURF2, SMYD2, SMYD3, SMYD4, SMYD5, SNAI1, SNAI2, SNAI3, SNAP23, SNAP29, SNAP47, SNAP91,
SNAPC1, SNAPC2, SNAPC3, SNAPC4, SNCA, SNCG, SND1, SNED1, SNF8, SNIP1, SNPH, SNRK, SNRNP200, SNRNP25, SNRNP27, SNRNP48, SNRNP70, SNRPA, SNRPA1, SNRPB, SNRPB2, SNRPC, SNRPD1, SNRPD3, SNRPE,
SNRPF, SNRPG, SNTB2, SNU13, SNUPN, SNX1, SNX10, SNX11, SNX13, SNX14, SNX15, SNX16, SNX17, SNX18, SNX19, SNX21, SNX22, SNX25, SNX27, SNX29, SNX3, SNX30, SNX33, SNX5, SNX8,
SNX9, SOAT1, SOBP, SOCS1, SOCS2, SOCS3, SOCS4, SOCS5, SOCS7, SOD1, SOD2, SOHLH2, SON, SORBS1, SORBS2, SORT1, SOS1, SOS2, SOWAHB, SOWAHC, SOWAHD, SOX12, SOX13, SOX2, SOX7,
SP1, SP2, SP3, SP4, SP5, SP6, SP7, SPACA5, SPACA6, SPACA9, SPAG1, SPAG16, SPAG17, SPAG4, SPAG5, SPAG8, SPAG9, SPAM1, SPARC, SPAST, SPATA1, SPATA12, SPATA17, SPATA2, SPATA24,
SPATA2L, SPATA33, SPATA8, SPATC1L, SPC24, SPC25, SPCS2, SPCS3, SPDYA, SPDYC, SPECC1, SPECC1L, SPEF1, SPEN, SPESP1, SPG11, SPG21, SPG7, SPHK1, SPHK2, SPI1, SPICE1, SPIDR, SPIN1, SPIN4,
SPINDOC, SPINK2, SPINK4, SPINT2, SPIRE1, SPIRE2, SPMIP5, SPMIP8, SPNS1, SPOCK1, SPOP, SPOPL, SPOUT1, SPPL2A, SPRED1, SPRED2, SPRED3, SPRING, SPRR1B, SPRTN, SPRY1, SPRY2, SPRY3, SPRYD3, SPRYD4,
SPRYD7, SPSB1, SPSB2, SPSB3, SPSB4, SPTAN1, SPTBN1, SPTBN4, SPTLC1, SPTLC2, SPTSSA, SPTSSB, SPTY2D1, SPX, SQLE, SQSTM1, SRA1, SRCAP, SRCIN1, SRD5A1, SRD5A3, SREBF1, SREBF2, SREK1IP1, SRF,
SRFBP1, SRGAP1, SRGAP2, SRGAP3, SRGN, SRI, SRP68, SRP72, SRP9, SRPK1, SRPK2, SRPRA, SRR, SRRD, SRRM1, SRRM2, SRRM3, SRRM5, SRRT, SRSF1, SRSF11, SRSF2, SRSF3, SRSF4, SRSF5,
SRSF6, SRSF7, SS18, SS18L1, SS18L2, SSB, SSBP1, SSBP2, SSBP3, SSBP4, SSH1, SSH2, SSH3, SSNA1, SSR3, SSR4, SSU72, SSX2IP, ST13, ST20, ST3GAL1, ST3GAL2, ST3GAL3, ST3GAL4, ST6GAL1,
ST6GALNAC1, ST6GALNAC2, ST6GALNAC6, ST7, ST8SIA1, ST8SIA4, ST8SIA6, STAG1, STAG2, STAM, STAM2, STAP2, STAR, STARD10, STARD3NL, STARD4, STARD5, STARD6, STARD7, STARD9, STAT1, STAT2, STAT3, STAT5B, STAT6,
STAU1, STAU2, STBD1, STC2, STEAP1, STEAP1B, STEAP2, STEAP4, STEEP1, STIL, STIM2, STIMATE, STIMATE-MUSTN1, STIP1, STK10, STK11, STK11IP, STK16, STK26, STK3, STK32C, STK36, STK38, STK38L, STK4,
STKLD1, STMN3, STMN4, STMND1, STMP1, STN1, STOM, STOML1, STOML2, STON1, STOX1, STPG1, STPG2, STRADA, STRADB, STRBP, STRIP2, STRN, STRN3, STRN4, STT3B, STUB1, STX10, STX11, STX12,
STX16, STX16-NPEPL1, STX17, STX18, STX19, STX1A, STX2, STX3, STX5, STX6, STX7, STX8, STXBP1, STXBP2, STXBP3, STXBP5, STXBP5L, STYK1, STYX, STYXL1, SUCLA2, SUCO, SUDS3, SUFU, SUGCT,
SUGP2, SUGT1, SULF1, SULF2, SULT2B1, SULT6B1, SUMF1, SUMF2, SUMO1, SUMO2, SUMO3, SUN2, SUPT16H, SUPT20H, SUPT3H, SUPT4H1, SUPT5H, SUPT7L, SUPV3L1, SURF1, SURF2, SURF4, SURF6, SUSD4, SUV39H1,
SUV39H2, SV2C, SVBP, SVIL, SVOP, SWSAP1, SYAP1, SYBU, SYCE2, SYCP2, SYDE2, SYF2, SYK, SYMPK, SYN1, SYN2, SYNCRIP, SYNDIG1, SYNE1, SYNE2, SYNE4, SYNGAP1, SYNGR3, SYNGR4, SYNJ1,
SYNJ2, SYNJ2BP, SYNJ2BP-COX16, SYNPO2, SYNRG, SYP, SYPL1, SYS1-DBNDD2, SYT1, SYT10, SYT11, SYT17, SYT3, SYT7, SYT8, SYT9, SYTL1, SYTL2, SYTL5, SYVN1, SZRD1, SZT2, TAB2, TACC1, TACC2,
TACC3, TACO1, TACR1, TACR2, TADA1, TADA2B, TAF10, TAF11, TAF12, TAF13, TAF1B, TAF1D, TAF2, TAF3, TAF4, TAF4B, TAF5L, TAF6L, TAF8, TAF9, TAFA2, TAFAZZIN, TAL2, TALDO1, TAMM41,
TANC1, TANGO2, TANGO6, TAOK1, TAOK2, TAOK3, TAP1, TAP2, TAPT1, TARBP1, TARBP2, TARS1, TARS2, TAS2R1, TAS2R14, TASOR, TASOR2, TASP1, TATDN3, TAX1BP1, TAX1BP3, TBC1D1, TBC1D10A, TBC1D10B, TBC1D12,
TBC1D13, TBC1D14, TBC1D15, TBC1D16, TBC1D19, TBC1D2, TBC1D22A, TBC1D24, TBC1D25, TBC1D2B, TBC1D30, TBC1D31, TBC1D32, TBC1D4, TBC1D5, TBC1D7, TBC1D8, TBC1D8B, TBC1D9, TBC1D9B, TBCB, TBCC, TBCCD1, TBCD, TBCE,
TBCEL, TBK1, TBKBP1, TBL1X, TBL2, TBL3, TBP, TBPL1, TBR1, TBX1, TBX2, TBX3, TBX4, TBX6, TCAF1, TCEA1, TCEA2, TCEAL1, TCEANC, TCEANC2, TCF12, TCF15, TCF19, TCF25, TCF3,
TCF7, TCF7L1, TCFL5, TCHHL1, TCIRG1, TCN1, TCP11L1, TCP11L2, TCTN1, TCTN3, TDG, TDP1, TDP2, TDRD3, TDRD5, TDRD7, TEAD1, TEAD2, TEAD3, TEAD4, TEC, TECPR1, TECPR2, TECR, TEDC1,
TEDC2, TEF, TEFM, TEKT1, TEN1, TENM4, TENT2, TENT4A, TENT4B, TENT5A, TENT5B, TENT5C, TEP1, TERF1, TERF2, TERF2IP, TES, TESC, TESK1, TESK2, TESMIN, TET2, TET3, TEX10, TEX14,
TEX2, TEX22, TEX264, TEX30, TEX38, TEX44, TEX9, TFAM, TFAP2A, TFAP2C, TFAP4, TFB1M, TFB2M, TFCP2L1, TFDP1, TFDP2, TFE3, TFEB, TFF1, TFF3, TFIP11, TFPT, TFR2, TFRC, TGFA,
TGFB1, TGFB2, TGFB3, TGFBI, TGFBR1, TGFBR2, TGFBRAP1, TGIF1, TGM1, TGOLN2, TGS1, THADA, THAP1, THAP10, THAP11, THAP12, THAP3, THAP4, THAP5, THAP6, THAP7, THAP8, THAP9, THBD, THBS1,
THBS4, THEM4, THEM6, THG1L, THNSL1, THOC1, THOC2, THOC3, THOC6, THOC7, THOP1, THRAP3, THRB, THRSP, THSD4, THSD7A, THTPA, THUMPD1, THUMPD2, THUMPD3, TICAM1, TICAM2, TIFA, TIGAR, TIGD1,
TIGD2, TIGD3, TIGD4, TIGD5, TIGD6, TIGD7, TIMCC, TIMM10, TIMM17B, TIMM21, TIMM23, TIMM23B, TIMM29, TIMM44, TIMM50, TIMM8B, TIMM9, TIMMDC1, TINAGL1, TINF2, TIPARP, TIPE1, TIPIN, TIPRL, TJAP1,
TJP1, TJP2, TK1, TK2, TKFC, TLCD1, TLCD2, TLCD3A, TLCD3B, TLCD5, TLE1, TLE3, TLE4, TLE6, TLK1, TLL2, TLN1, TLN2, TLNRD1, TLR1, TLR3, TLR5, TLR6, TM2D2, TM2D3,
TM4SF19, TM4SF4, TM7SF2, TM9SF1, TM9SF4, TMA16, TMA7, TMBIM1, TMBIM4, TMBIM6, TMC1, TMC4, TMC6, TMC7, TMC8, TMCO1, TMCO4, TMCO6, TMED1, TMED2, TMED3, TMED4, TMED5, TMED7, TMED8,
TMED9, TMEFF2, TMEM101, TMEM105, TMEM106B, TMEM106C, TMEM109, TMEM114, TMEM116, TMEM117, TMEM120A, TMEM120B, TMEM121, TMEM125, TMEM126A, TMEM126B, TMEM127, TMEM128, TMEM129, TMEM130, TMEM131, TMEM132A, TMEM132E, TMEM134, TMEM135,
TMEM138, TMEM141, TMEM143, TMEM144, TMEM14A, TMEM14B, TMEM14C, TMEM150A, TMEM150C, TMEM154, TMEM160, TMEM161A, TMEM161B, TMEM164, TMEM165, TMEM167B, TMEM168, TMEM169, TMEM170A, TMEM170B, TMEM175, TMEM177, TMEM178B, TMEM179, TMEM179B,
TMEM181, TMEM183A, TMEM184C, TMEM185A, TMEM185B, TMEM187, TMEM192, TMEM198, TMEM200A, TMEM200B, TMEM201, TMEM203, TMEM205, TMEM208, TMEM210, TMEM213, TMEM214, TMEM218, TMEM221, TMEM222, TMEM229B, TMEM230, TMEM231, TMEM232, TMEM234,
TMEM238, TMEM238L, TMEM242, TMEM243, TMEM248, TMEM250, TMEM254, TMEM255B, TMEM256, TMEM256-PLSCR3, TMEM258, TMEM259, TMEM26, TMEM260, TMEM263, TMEM265, TMEM266, TMEM267, TMEM268, TMEM33, TMEM38A, TMEM38B, TMEM39A, TMEM41A, TMEM41B,
TMEM42, TMEM44, TMEM45A, TMEM50A, TMEM50B, TMEM51, TMEM52, TMEM53, TMEM59, TMEM60, TMEM62, TMEM64, TMEM65, TMEM67, TMEM68, TMEM69, TMEM70, TMEM79, TMEM80, TMEM82, TMEM87A, TMEM87B, TMEM9, TMEM94, TMEM95,
TMEM97, TMEM9B, TMF1, TMIE, TMIGD3, TMOD2, TMOD3, TMPO, TMPPE, TMPRSS11F, TMPRSS13, TMPRSS3, TMPRSS4, TMPRSS6, TMSB4X, TMT1B, TMTC2, TMTC3, TMTC4, TMUB1, TMUB2, TMX2, TMX4, TNFAIP1, TNFAIP2,
TNFAIP3, TNFAIP8, TNFRSF10A, TNFRSF10B, TNFRSF10C, TNFRSF19, TNFRSF1B, TNFRSF21, TNFRSF8, TNFSF12, TNFSF9, TNIK, TNIP2, TNKS, TNKS2, TNNI3K, TNNT1, TNPO1, TNPO2, TNPO3, TNRC18, TNRC6A, TNRC6B, TNRC6C, TNS1,
TNS2, TNS3, TOB1, TOB2, TOE1, TOGARAM1, TOM1L1, TOMM20L, TOMM22, TOMM34, TOMM40, TOMM40L, TOMM5, TOMM6, TOMM70, TOP1, TOP2A, TOP2B, TOP3A, TOP3B, TOP6BL, TOPBP1, TOR1A, TOR1AIP1, TOR1AIP2,
TOR1B, TOR3A, TOX4, TP53, TP53BP1, TP53BP2, TP53I3, TP53INP1, TP53INP2, TP73, TPBG, TPCN1, TPCN2, TPD52, TPD52L1, TPD52L2, TPH2, TPI1, TPK1, TPM1, TPM4, TPMT, TPP2, TPPP, TPR,
TPRA1, TPRG1, TPRKB, TPRN, TPST1, TPT1, TRA2B, TRABD2A, TRABD2B, TRADD, TRAF2, TRAF3IP2, TRAF4, TRAF6, TRAF7, TRAFD1, TRAJ23, TRAJ7, TRAK1, TRAK2, TRAM1, TRAM2, TRAPPC1, TRAPPC10, TRAPPC12,
TRAPPC13, TRAPPC14, TRAPPC2, TRAPPC2B, TRAPPC4, TRAPPC6A, TRAPPC6B, TRAPPC9, TRAV1-2, TRAV12-2, TRAV13-2, TRAV18, TRAV39, TRAV8-2, TRBV13, TRBV30, TRDMT1, TRERF1, TREX1, TREX2, TRGV1, TRGV3, TRGV5, TRGV9, TRIAP1,
TRIB1, TRIB3, TRIL, TRIM11, TRIM14, TRIM15, TRIM2, TRIM24, TRIM25, TRIM26, TRIM27, TRIM28, TRIM3, TRIM32, TRIM33, TRIM35, TRIM36, TRIM37, TRIM39, TRIM4, TRIM41, TRIM45, TRIM46, TRIM47, TRIM52,
TRIM56, TRIM6, TRIM6-TRIM34, TRIM62, TRIM65, TRIM67, TRIM69, TRIM7, TRIM71, TRIM8, TRIM9, TRIML2, TRIO, TRIP10, TRIP12, TRIP4, TRIP6, TRIR, TRMO, TRMT1, TRMT10C, TRMT11, TRMT112, TRMT13, TRMT2A,
TRMT2B, TRMT44, TRMT5, TRMT6, TRMT61B, TRMT9B, TRMU, TRNAU1AP, TRNP1, TRNT1, TRPA1, TRPC1, TRPC4AP, TRPM4, TRPM7, TRPS1, TRPV2, TRPV3, TRPV6, TRUB2, TSC1, TSC2, TSC22D1, TSC22D2, TSC22D3,
TSC22D4, TSEN15, TSEN2, TSEN34, TSEN54, TSFM, TSGA10, TSHR, TSHZ1, TSHZ2, TSHZ3, TSLIG1, TSLIG2, TSLIG3A, TSLIG3B, TSLIG3C, TSN, TSNARE1, TSNAX, TSNAX-DISC1, TSPAN10, TSPAN13, TSPAN15, TSPAN16, TSPAN17,
TSPAN19, TSPAN3, TSPAN32, TSPAN33, TSPAN4, TSPAN5, TSPAN9, TSPOAP1, TSPYL1, TSPYL2, TSPYL4, TSPYL5, TSR1, TSR2, TSR3, TSSC4, TSSK3, TST, TSTD2, TTBK1, TTBK2, TTC1, TTC12, TTC13, TTC14,
TTC17, TTC19, TTC21A, TTC21B, TTC23, TTC23L, TTC27, TTC3, TTC31, TTC32, TTC34, TTC39A, TTC39B, TTC4, TTC5, TTC6, TTC7A, TTC7B, TTC8, TTC9, TTC9B, TTC9C, TTF2, TTI1, TTI2,
TTK, TTL, TTLL1, TTLL11, TTLL12, TTLL13, TTLL4, TTLL5, TTLL6, TTLL7, TTLL9, TTPAL, TTYH3, TUBA1A, TUBA1B, TUBA1C, TUBA4A, TUBB, TUBB3, TUBB4B, TUBB8, TUBD1, TUBE1, TUBG1, TUBG2,
TUBGCP3, TUBGCP5, TUBGCP6, TUFM, TUFT1, TULP4, TUSC2, TUT1, TUT4, TUT7, TVP23B, TWF1, TWF2, TXK, TXLNA, TXLNB, TXLNG, TXN, TXNDC11, TXNDC12, TXNDC15, TXNDC16, TXNDC17, TXNDC5, TXNDC9,
TXNIP, TXNL1, TXNL4A, TXNL4B, TXNRD1, TXNRD2, TYK2, TYMS, TYSND1, TYW1B, TYW2, TYW3, TYW5, TZMP1, U2AF2, U2SURP, UACA, UAP1, UBA1, UBA2, UBA3, UBA5, UBA52, UBA6, UBAC1,
UBAC2, UBALD1, UBALD2, UBAP1, UBAP2L, UBASH3A, UBASH3B, UBB, UBC, UBE2A, UBE2B, UBE2D1, UBE2D3, UBE2D4, UBE2E1, UBE2F, UBE2F-SCLY, UBE2G1, UBE2G2, UBE2I, UBE2J1, UBE2L5, UBE2M, UBE2N, UBE2O,
UBE2Q1, UBE2Q2, UBE2QL1, UBE2R2, UBE2S, UBE2T, UBE2V1, UBE2W, UBE2Z, UBE3B, UBE3C, UBE3D, UBE4A, UBIAD1, UBL4A, UBL7, UBLCP1, UBN1, UBOX5, UBP1, UBQLN1, UBQLN2, UBQLN4, UBR2, UBR4,
UBR5, UBR7, UBTD1, UBTF, UBXN1, UBXN10, UBXN2A, UBXN2B, UBXN4, UBXN7, UCHL3, UCHL5, UCK2, UCKL1, UCP2, UEVLD, UFC1, UFL1, UFSP1, UFSP2, UGCG, UGGT1, UGGT2, UGP2, UGT1A6,
UHRF2, UIMC1, ULBP1, ULBP3, ULK2, ULK3, ULK4, UMAD1, UMODL1, UMPS, UNC119B, UNC13B, UNC13D, UNC45A, UNC50, UNC5A, UNC5B, UNC80, UNK, UNKL, UPF1, UPF2, UPF3A, UPK1A, UPK3B,
UPK3BL1, UPP2, UQCC1, UQCC2, UQCC4, UQCC6, UQCR10, UQCR11, UQCRC1, UQCRH, UQCRQ, URB1, URB2, URGCP, URI1, URM1, UROD, UROS, USB1, USF2, USF3, USHBP1, USP1, USP10, USP12,
USP13, USP14, USP15, USP2, USP20, USP21, USP22, USP24, USP25, USP27X, USP3, USP30, USP31, USP32, USP33, USP34, USP35, USP36, USP37, USP38, USP39, USP4, USP40, USP42, USP43,
USP45, USP46, USP48, USP49, USP5, USP53, USP54, USP6NL, USP7, USP8, USP9X, USPL1, UST, UTP14A, UTP15, UTP18, UTP23, UTP3, UTP4, UTRN, UVRAG, UVSSA, UXS1, VAC14, VAMP1,
VAMP2, VAMP4, VAMP7, VAMP8, VANGL1, VANGL2, VAPA, VAPB, VARS1, VARS2, VASN, VASP, VAT1, VAT1L, VAV2, VAV3, VAX2, VCP, VCPIP1, VCPKMT, VDAC1, VDAC2, VDAC3, VDR, VEGFA,
VEGFB, VEGFC, VEPH1, VEZF1, VEZT, VGF, VGLL4, VHL, VILL, VIM, VIPAS39, VIPR1, VIPR2, VIRMA, VKORC1, VKORC1L1, VLDLR, VMA12, VMA21, VMA22, VMAC, VMP1, VOPP1, VPS11, VPS13A,
VPS13B, VPS13C, VPS13D, VPS25, VPS26B, VPS26C, VPS28, VPS29, VPS33B, VPS35L, VPS36, VPS37A, VPS37C, VPS37D, VPS45, VPS4A, VPS4B, VPS50, VPS51, VPS52, VPS72, VPS8, VPS9D1, VRK2, VRK3,
VRTN, VSIG10, VSIG10L, VSIR, VSTM2A, VSTM2L, VTA1, VTCN1, VTI1A, VTN, VWA1, VWA3B, VWA7, VWA8, VWC2L, VWDE, WAC, WAPL, WARS1, WARS2, WASF1, WASF3, WASHC2A, WASHC2C, WASHC3,
WASHC5, WASL, WBP1, WBP1L, WBP2, WBP2NL, WBP4, WDFY1, WDFY2, WDFY3, WDHD1, WDPCP, WDR1, WDR11, WDR12, WDR18, WDR19, WDR20, WDR24, WDR25, WDR27, WDR31, WDR35, WDR36, WDR37,
WDR38, WDR4, WDR41, WDR43, WDR44, WDR45, WDR45B, WDR47, WDR48, WDR53, WDR54, WDR55, WDR59, WDR5B, WDR62, WDR7, WDR70, WDR74, WDR75, WDR76, WDR77, WDR81, WDR83, WDR83OS, WDR89,
WDR91, WDR97, WDTC1, WEE1, WFDC13, WFDC3, WHRN, WIPI1, WIZ, WNK1, WNT1, WNT10A, WNT11, WNT2B, WNT4, WNT7B, WRAP53, WRAP73, WRN, WRNIP1, WSB2, WSCD2, WT1, WTAP, WWC1,
WWC2, WWC3, WWOX, WWP1, WWP2, WWTR1, XAB2, XBP1, XIAP, XKR6, XKR9, XKRX, XPA, XPC, XPNPEP1, XPNPEP3, XPO1, XPO4, XPO5, XPO6, XPO7, XPOT, XRCC1, XRCC2, XRCC3,
XRCC4, XRCC5, XRCC6, XRN1, XRN2, XRRA1, XTBD1, XXYLT1, XYLB, XYLT1, XYLT2, YAE1, YAF2, YAP1, YARS1, YARS2, YBEY, YBX2, YDJC, YEATS4, YIF1A, YIF1B, YIPF2, YIPF3, YIPF6,
YIPF7, YJU2, YJU2B, YLPM1, YME1L1, YOD1, YPEL1, YPEL2, YPEL4, YPEL5, YTHDC1, YTHDC2, YTHDF1, YTHDF2, YTHDF3, YWHAB, YWHAE, YWHAG, YWHAH, YWHAQ, YWHAZ, YY1, YY1AP1, ZAR1L, ZBBX,
ZBED1, ZBED3, ZBED4, ZBED5, ZBED6, ZBED8, ZBED8L, ZBTB1, ZBTB10, ZBTB12, ZBTB14, ZBTB18, ZBTB2, ZBTB20, ZBTB21, ZBTB22, ZBTB25, ZBTB26, ZBTB3, ZBTB32, ZBTB33, ZBTB34, ZBTB35, ZBTB37, ZBTB38,
ZBTB4, ZBTB40, ZBTB41, ZBTB43, ZBTB44, ZBTB45, ZBTB48, ZBTB49, ZBTB5, ZBTB6, ZBTB7B, ZBTB7C, ZBTB9, ZC2HC1A, ZC2HC1C, ZC3H10, ZC3H11A, ZC3H11D, ZC3H12A, ZC3H12C, ZC3H13, ZC3H14, ZC3H15, ZC3H18, ZC3H3,
ZC3H4, ZC3H6, ZC3H7A, ZC3H7B, ZC3HC1, ZCCHC14, ZCCHC2, ZCCHC24, ZCCHC4, ZCCHC8, ZCRB1, ZCWPW1, ZCWPW2, ZDHHC1, ZDHHC12, ZDHHC13, ZDHHC14, ZDHHC16, ZDHHC17, ZDHHC18, ZDHHC2, ZDHHC21, ZDHHC22, ZDHHC23, ZDHHC24,
ZDHHC4, ZDHHC5, ZDHHC6, ZDHHC7, ZDHHC9, ZEB1, ZEB2, ZER1, ZFAND1, ZFAND2A, ZFAND2B, ZFAND3, ZFAND4, ZFAND5, ZFAND6, ZFAT, ZFHX2, ZFP1, ZFP14, ZFP2, ZFP3, ZFP30, ZFP36, ZFP36L1, ZFP36L2,
ZFP41, ZFP62, ZFP69B, ZFP91, ZFP91-CNTF, ZFPL1, ZFPM1, ZFPM2, ZFR, ZFTA, ZFTRAF1, ZFX, ZFYVE1, ZFYVE16, ZFYVE21, ZFYVE26, ZFYVE28, ZFYVE9, ZG16B, ZGPAT, ZGRF1, ZHX1, ZHX1-C8orf76, ZHX2, ZHX3,
ZIC1, ZIC2, ZIC3, ZKSCAN1, ZKSCAN2, ZKSCAN3, ZKSCAN4, ZKSCAN5, ZKSCAN8, ZMAT1, ZMIZ1, ZMIZ2, ZMPSTE24, ZMYM5, ZMYM6, ZMYND11, ZMYND12, ZMYND15, ZMYND19, ZMYND8, ZNF10, ZNF101, ZNF106, ZNF107, ZNF112,
ZNF12, ZNF133, ZNF141, ZNF142, ZNF143, ZNF146, ZNF148, ZNF155, ZNF16, ZNF160, ZNF165, ZNF174, ZNF175, ZNF18, ZNF180, ZNF181, ZNF182, ZNF184, ZNF189, ZNF19, ZNF195, ZNF197, ZNF20, ZNF202, ZNF205,
ZNF212, ZNF213, ZNF217, ZNF219, ZNF221, ZNF223, ZNF227, ZNF23, ZNF233, ZNF239, ZNF24, ZNF248, ZNF25, ZNF250, ZNF26, ZNF260, ZNF263, ZNF266, ZNF268, ZNF274, ZNF275, ZNF276, ZNF277, ZNF280B, ZNF280C,
ZNF280D, ZNF281, ZNF282, ZNF284, ZNF286A, ZNF286B, ZNF287, ZNF292, ZNF3, ZNF302, ZNF318, ZNF319, ZNF320, ZNF324, ZNF324B, ZNF326, ZNF329, ZNF335, ZNF337, ZNF33A, ZNF34, ZNF346, ZNF35, ZNF350, ZNF354A,
ZNF354B, ZNF358, ZNF362, ZNF367, ZNF383, ZNF384, ZNF385A, ZNF394, ZNF395, ZNF396, ZNF397, ZNF398, ZNF408, ZNF41, ZNF410, ZNF414, ZNF419, ZNF420, ZNF423, ZNF425, ZNF428, ZNF433, ZNF44, ZNF444, ZNF445,
ZNF446, ZNF451, ZNF461, ZNF462, ZNF467, ZNF473, ZNF48, ZNF487, ZNF488, ZNF490, ZNF491, ZNF493, ZNF496, ZNF497, ZNF500, ZNF501, ZNF503, ZNF507, ZNF510, ZNF511, ZNF511-PRAP1, ZNF512B, ZNF514, ZNF516, ZNF517,
ZNF521, ZNF524, ZNF526, ZNF529, ZNF536, ZNF550, ZNF552, ZNF555, ZNF557, ZNF558, ZNF561, ZNF562, ZNF564, ZNF567, ZNF568, ZNF569, ZNF57, ZNF570, ZNF571, ZNF572, ZNF574, ZNF576, ZNF579, ZNF580, ZNF581,
ZNF584, ZNF585B, ZNF587B, ZNF589, ZNF592, ZNF593, ZNF594, ZNF596, ZNF598, ZNF599, ZNF607, ZNF608, ZNF609, ZNF616, ZNF619, ZNF620, ZNF621, ZNF622, ZNF623, ZNF629, ZNF638, ZNF639, ZNF641, ZNF646, ZNF649,
ZNF652, ZNF654, ZNF664, ZNF668, ZNF669, ZNF670, ZNF670-ZNF695, ZNF671, ZNF672, ZNF674, ZNF680, ZNF684, ZNF687, ZNF692, ZNF695, ZNF696, ZNF697, ZNF7, ZNF703, ZNF709, ZNF71, ZNF710, ZNF714, ZNF721, ZNF736,
ZNF74, ZNF740, ZNF746, ZNF750, ZNF75A, ZNF76, ZNF764, ZNF768, ZNF77, ZNF770, ZNF771, ZNF773, ZNF775, ZNF778, ZNF780A, ZNF780B, ZNF781, ZNF783, ZNF785, ZNF786, ZNF787, ZNF789, ZNF79, ZNF790, ZNF791,
ZNF821, ZNF823, ZNF827, ZNF829, ZNF83, ZNF830, ZNF837, ZNF839, ZNF84, ZNF843, ZNF846, ZNF852, ZNF853, ZNF860, ZNF862, ZNF865, ZNF888, ZNF891, ZNF92, ZNFX1, ZNHIT1, ZNHIT2, ZNHIT3, ZNHIT6, ZNRD2,
ZNRF1, ZNRF2, ZNRF3, ZP2, ZRANB2, ZRANB3, ZSCAN12, ZSCAN16, ZSCAN2, ZSCAN20, ZSCAN21, ZSCAN22, ZSCAN25, ZSCAN26, ZSCAN31, ZSCAN32, ZSCAN9, ZSWIM3, ZSWIM4, ZSWIM6, ZSWIM7, ZSWIM8, ZSWIM9, ZWILCH, ZWINT,
ZXDC, ZYX, ZZEF1, ZZZ3

Transcription factor: CTBP1 (C-terminal binding protein 1)
